Disease: Rhabdomyoma
Species: Rattus norvegicus
Database: Rat Genome Database disease ontology annotations
Description: A benign tumor derived from striated muscle. It is extremely rare, generally occurring in the tongue, neck muscles, larynx, uvula, nasal cavity, axilla, vulva, and heart. These tumors are treated by simple excision. (Dorland, 27th ed; DeVita Jr et al., Cancer: Principles & Practice of Oncology, 3d ed, p1354)
Identifier: DOID:9003122
Synonyms: Rhabdomyomas
Parent terms: is a myoma
Child terms with annotated genes: Cardiac Rhabdomyoma (1)
Evidence codes: ISO sequence orthology

Genes annotated directly (3):
- Pomc (proopiomelanocortin): ISO from CTD PMID:10908253
- Tsc1 (TSC complex subunit 1): ISO from ClinVar PMID:10227394
- Tsc2 (TSC complex subunit 2): ISO from ClinVar PMID:25741868
